Compound: ketoconazole
Species: Homo sapiens
Database: DrugCentral

Targets (32):
- ABCB1 (ATP binding cassette subfamily B member 1): pKi 6; transporter
- ABCB11 (ATP binding cassette subfamily B member 11): pIC50 5.54; transporter
- ADRA1D (adrenoceptor alpha 1D): pKi 4.84; gpcr
- ADRA2A (adrenoceptor alpha 2A): pKi 5.13; gpcr
- ADRA2B (adrenoceptor alpha 2B): pKi 5.084; gpcr
- AOX1 (aldehyde oxidase 1): pIC50 5.456; enzyme
- CHRM2 (cholinergic receptor muscarinic 2): pKi 5.028; gpcr
- CYP11B1 (cytochrome P450 family 11 subfamily B member 1): inhibitor; mechanism of action; pIC50 6.896; enzyme
- CYP11B2 (cytochrome P450 family 11 subfamily B member 2): inhibitor; pIC50 7.174; enzyme
- CYP17A1 (cytochrome P450 family 17 subfamily A member 1): inhibitor; mechanism of action; pIC50 7.28; enzyme
- CYP19A1 (cytochrome P450 family 19 subfamily A member 1): pKi 6.4; enzyme
- CYP21A2 (cytochrome P450 family 21 subfamily A member 2): pIC50 5.05; enzyme
- CYP24A1 (cytochrome P450 family 24 subfamily A member 1): pIC50 6.506; enzyme
- CYP27B1 (cytochrome P450 family 27 subfamily B member 1): pIC50 6.47; enzyme
- CYP2C19 (cytochrome P450 family 2 subfamily C member 19): pIC50 4.72; enzyme
- CYP2C9 (cytochrome P450 family 2 subfamily C member 9): pIC50 4.4; enzyme
- CYP3A4 (cytochrome P450 family 3 subfamily A member 4): pKi 7; enzyme
- CYP3A5 (cytochrome P450 family 3 subfamily A member 5): pIC50 6.92; enzyme
- CYP51A1 (cytochrome P450 family 51 subfamily A member 1): papp Ki 7.197; enzyme
- HRH2 (histamine receptor H2): pKi 4.667; gpcr
- IDO1 (indoleamine 2,3-dioxygenase 1): pIC50 4.6; enzyme
- KCNA10 (potassium voltage-gated channel subfamily A member 10): blocker; pIC50 6.3; ion channel
- KCNH2 (potassium voltage-gated channel subfamily H member 2): pIC50 5.72; ion channel
- NR1I2 (nuclear receptor subfamily 1 group I member 2): nuclear hormone receptor
- OPRD1 (opioid receptor delta 1): pKi 5.346; gpcr
- SLC22A1 (solute carrier family 22 member 1): pIC50 5.58; transporter
- SLC28A1 (solute carrier family 28 member 1): pKi 5.821; transporter
- SLC6A2 (solute carrier family 6 member 2): pKi 4.62; transporter
- SLC6A3 (solute carrier family 6 member 3): pKi 4.729; transporter
- SLC6A4 (solute carrier family 6 member 4): pKi 6.55; transporter
- TACR2 (tachykinin receptor 2): pKi 5.24; gpcr
- TBXAS1 (thromboxane A synthase 1): pIC50 5.665; enzyme
